Transferrin saturation measurement
Homo sapiens, DisGeNET, all sources

UMLS: C1277709
Class: Laboratory Procedure

Score 0.1 to 0.3 (26):
G6PD HFE HLA-DQB1 SLC3A2 TF TFR2 CMAHP LARGE1 FIG4 PRSS16 SEPTIN9 ESM1 MAPRE1 POLK CARMIL1 SORCS2 ZDHHC14 GAB3 KCNU1 TMPRSS6 ANTXRL DTWD2 LINC00240 LINC02331 LINC01885
LINC02008
